Disease: Spinocerebellar ataxia type 48
Species: Homo sapiens
Database: Orphanet rare diseases and associated genes
Identifier: ORPHA:631103
Parent terms: is a Autosomal dominant cerebellar ataxia type I

Associated genes (1):
- STUB1 (STIP1 homology and U-box containing protein 1): disease-causing germline mutation(s), PMID:30381368
